Gene set: SYTL4
Species: Homo sapiens
Database: Harmonizome dataset Pathway Commons Protein-Protein Interactions
Description: synaptotagmin-like 4. This gene encodes a member of the synaptotagmin like protein family. Members of this family are characterized by an N-terminal Rab27 binding domain and C-terminal tandem C2 domains. The encoded protein binds specific small Rab GTPases and is involved in intracellular membrane trafficking. This protein binds Rab27 and may be involved in inhibiting dense core vesicle exocytosis. Alternate splicing results in multiple transcript variants that encode the same protein. [provided by RefSeq, Mar 2010] (NCBI Entrez Gene Database, 94121)
Link: http://www.ncbi.nlm.nih.gov/gene/94121
Set type: interacting protein
Association: protein-protein associations from low-throughput or high-throughput protein-protein interaction data
Measurement: association by data aggregation

Genes (48):
- ACADM (acyl-CoA dehydrogenase medium chain)
- APBA2 (amyloid beta precursor protein binding family A member 2)
- ATAD3B (ATPase family AAA domain containing 3B)
- ATP6AP2 (ATPase H+ transporting accessory protein 2)
- CALM1 (calmodulin 1)
- CCDC85B (coiled-coil domain containing 85B)
- ECI2 (enoyl-CoA delta isomerase 2)
- EIF3C (eukaryotic translation initiation factor 3 subunit C)
- EIF3E (eukaryotic translation initiation factor 3 subunit E)
- FECH (ferrochelatase)
- GPT2 (glutamic--pyruvic transaminase 2)
- HERC2 (HECT and RLD domain containing E3 ubiquitin protein ligase 2)
- HNF4A (hepatocyte nuclear factor 4 alpha)
- INS (insulin)
- LRRC59 (leucine rich repeat containing 59)
- MAP7D1 (MAP7 domain containing 1)
- MICALL2 (MICAL like 2)
- MYO1A (myosin IA)
- MYO1C (myosin IC)
- N4BP3 (NEDD4 binding protein 3)
- NEURL4 (neuralized E3 ubiquitin protein ligase 4)
- NUP153 (nucleoporin 153)
- PLEC (plectin)
- PLEKHA7 (pleckstrin homology domain containing A7)
- PLK1 (polo like kinase 1)
- POLDIP3 (DNA polymerase delta interacting protein 3)
- PSMD11 (proteasome 26S subunit, non-ATPase 11)
- PSMD12 (proteasome 26S subunit, non-ATPase 12)
- PSMD6 (proteasome 26S subunit, non-ATPase 6)
- PSMD7 (proteasome 26S subunit, non-ATPase 7)
- RAB27A (RAB27A, member RAS oncogene family)
- RAB27B (RAB27B, member RAS oncogene family)
- RAB3A (RAB3A, member RAS oncogene family)
- RAB8A (RAB8A, member RAS oncogene family)
- RAD17 (RAD17 checkpoint clamp loader component)
- RFC2 (replication factor C subunit 2)
- RFC3 (replication factor C subunit 3)
- RFC4 (replication factor C subunit 4)
- RGPD6 (RANBP2 like and GRIP domain containing 6)
- STX1A (syntaxin 1A)
- STXBP1 (syntaxin binding protein 1)
- SUN2 (Sad1 and UNC84 domain containing 2)
- UBC (ubiquitin C)
- UCHL3 (ubiquitin C-terminal hydrolase L3)
- USP20 (ubiquitin specific peptidase 20)
- VAPA (VAMP associated protein A)
- VAPB (VAMP associated protein B and C)
- ZNF770 (zinc finger protein 770)
